ketohexokinase activity
Bos taurus, Gene Ontology annotations

Catalysis of the reaction: ATP + D-fructose = ADP + D-fructose 1-phosphate.

Identifier: GO:0004454
Parent terms: is a phosphotransferase activity, alcohol group as acceptor; is a carbohydrate kinase activity
Aspect: molecular function
Evidence codes: IEA electronic annotation

Genes annotated directly (1):
- KHK (ketohexokinase): enables, IEA
